Organism: Saccharomyces cerevisiae S288C
Source: Alliance of Genome Resources disease annotations
Evidence codes: IEA electronic annotation

Associated genes (1):
- RSM7 (mitochondrial 37S ribosomal protein uS7m RSM7): implicated via orthology, IEA based on MRPS7 (Hsa)

Disease: combined oxidative phosphorylation deficiency 34
A combined oxidative phosphorylation deficiency typically characterized by congenital sensorineural deafness, increased serum lactate, and hepatic and renal dysfunction that has material basis in homozygous or compound heterozygous mutation in the MRPS7 gene on chromosome 17q25.1.
Identifier: DOID:0111497
Synonyms: COXPD34; MRPS7-related condition; syndromic sensorineural deafness due to combined oxidative phosphorylation defect; syndromic sensorineural deafness due to COXPD; syndromic sensorineural hearing loss due to COXPD
Parent terms: is a autosomal recessive disease; is a combined oxidative phosphorylation deficiency
